Organism: Caenorhabditis elegans
Source: WormEnrichr library GO Biological Process AutoRIF
Set type: genes linked to the term through PubMed papers that mention both

Genes (15):
dpy-10, dpy-2, dpy-7, F46C5.9, flr-1, flr-4, gon-2, gtl-1, hog-1, itr-1, kqt-3, osm-11, osm-7, unc-3, vha-6

Set: regulation of defecation rhythm (GO:2000746)
